microRNA set: AMMECR1-IT1
Species: Homo sapiens
Database: miEAA, NPInter mature

microRNAs (1):
hsa-miR-106a-3p
